Organism: Mus musculus
Source: Alliance of Genome Resources disease annotations
Evidence codes: IEA electronic annotation; TAS traceable author statement

Associated genes (1):
- Msrb3 (methionine sulfoxide reductase B3): implicated via orthology, IEA based on MSRB3 (Hsa) | implicated, TAS (Msrb3<tm1Hyk>) PMID:24191262

Disease: autosomal recessive nonsyndromic deafness 74
An autosomal recessive nonsyndromic deafness that has material basis in mutation in the MSRB3 gene on chromosome 12q14.
Identifier: DOID:0110523
Synonyms: autosomal recessive deafness 74; AUTOSOMAL RECESSIVE NONSYNDROMIC HEARING LOSS 74; DFNB74; MSRB3-RELATED CONDITION
Parent terms: is a autosomal recessive nonsyndromic deafness
